Organism: Homo sapiens
Source: ChEA3 tissue library, osteoblast
Content: genes co-expressed with the factor in samples of this tissue

Co-expressed genes (300):
ITGA5, STT3A, CDYL2, SURF4, GALNT4, ZNF215, SLC35B4, CKAP4, SEC61A1, UBE3C, TMED2, TNPO3, ACLY, SH2B3, RASA3, KIAA1549L, TLCD3A, SELENOI, COPG1, FURIN, ZBED4, CAPN2, ANKRD27, AGK, CTC-359D24.3,
FERMT1, GPAT4, EIF4G1, KITLG, TTC4, ZNF217, EIF4H, ELOA, ARCN1, REP15, KLF7, USP31, PDCD11, RNF4, SH3BP4, CEP170, SMAP2, USP7, RP11-343C2.11, NLN, EDEM1, TUBB3, SLC25A15, STC2, COPA,
CAMSAP1, MGAT2, TRIB1, RNF216P1, MSN, DERL1, ULBP3, FMNL3, ZNF823, FBXO45, NCS1, ELOVL1, TXNDC5, BRPF1, CBL, CAP1, TFRC, HOMER1, C8orf48, ADAM12, POLR3B, COL6A1, SLC35A2, ARFGAP3, ACTR3,
ELOVL4, EPHB1, TBC1D9, LARP4B, JARID2, AC008522.1, UBQLN1, CDR2L, GRB10, SLC15A4, PFKP, ARF6, MTCL3, HAS2, LINC02693, CHD1L, SLC7A1, RRBP1, PREP, SLC39A7, TGFBI, TBL2, NRBP1, MYO9B, PACSIN2,
LOXL2, VIM, P4HB, NUP58, TPM4, MAPK6, CHSY1, ABC13-47488600E17.1, CDH2, ENTPD6, DOCK10, PDIA6, MLEC, GAREM2, PITRM1, LRRFIP1, RGMB, RNF34, POLR3A, HSPA5, BICD2, ST3GAL1, SRPRA, TAF5L, TOMM70,
NACC1, COL6A3, RP11-598P20.3, NFYA, WSB2, SMAD7, XPO6, RAB10, MINAR1, POFUT1, UBASH3B, DGCR8, PLOD3, KCTD5, PANX1, IPPK, GZF1, FICD, TRIO, NCLN, RP11-73M18.2, SRP54, DOK5, AMMECR1, NEIL2,
CCNE1, SND1, SEC23B, GPR180, SEC14L1P1, KDELR2, BMS1, P4HA2, ELOVL6, XKR8, SSR1, RPTOR, PRKAR2A, TXNDC11, PCDHGC5, SPOCD1, GNB1, PI4K2B, CHMP7, SPRYD3, VASP, QSOX2, OSBP, MIEF1, CUL1,
DNAJC5, BCAR3, PURB, XYLT2, ADAM19, TLE3, GCN1, SPTY2D1, PIGW, COL6A2, PAQR3, MSANTD3-TMEFF1, DPY19L1, HNRNPCP1, GATAD2A, LEMD3, CAPZB, GRB2, YWHAG, CALM1, GOLT1B, THRAP3, MYO10, GNPNAT1, SUCO,
NAA25, CSNK2A1, AL022067.1, POP1, WDR20, YARS1, E2F3, ZNRF3, KCTD15, MICAL2, CAVIN1, MIER2, BX842568.2, NOL10, TICAM2, ARPC5, PCTP, CFAP58, UBE2G1, B4GALT2, GVINP1, WBP1LP2, FAM171A1, TMED7-TICAM2, SERTAD3,
SELENOS, LMAN1, SRPRB, CALR, TLN1, MED14, WDR3, CAPZA1, ATOSB, ZNF526, UBE2O, HTR7, SLC19A2, TMED7, LARGE1, SLC10A7, LRP8, B3GLCT, U47924.6, PRDM4, HYOU1, LARP1, VANGL1, IFNWP19, TRAF3,
ZNF777, SLC25A1P5, SMG7, EPRS1, EMC1, TPI1P2, FTSJ1, CCIN, RPN1, ST3GAL2, ZNF92, HSPA13, SNAPC2, PDIA4, RP11-603B24.2, CEMIP2, ENTPD7, CTCF, DLAT, TMTC4, SPTLC2, FN1, EML1, RNF111, NGF,
ITGB3, TADA2B, PRDM10, CCNY, YRDC, PDIA3, SPRYD7, ZBTB39, PIGM, AGFG2, TMEM185B, NIN, OSTF1, PMM2, METAP1, IBTK, SGTB, NUS1, YME1L1, GLYR1, CCDC47, HDLBP, OSBPL6, P3H1, ITGB1

Transcription factor: ZNF697 (zinc finger protein 697)
